Organism: Homo sapiens
Source: ChEA3 tissue library, pancreas
Content: genes co-expressed with the factor in samples of this tissue

Co-expressed genes (300):
MIB2, INTS11, SELENOO, HGS, ACAP3, BRF1, ZGPAT, ZBTB48, RHOT2, WASH6P, E4F1, CXXC1, CACTIN, PPP1R12C, ABHD17A, CROCC, WASH2P, PACS2, MAN2C1, PICK1, UBALD1, FAAH, PIDD1, CAPN10, TUBGCP6,
CTBP1, GGA1, SH2B1, DUS1L, TMEM259, AGAP3, MIIP, ANKS3, SNRNP70, FZR1, DGKZ, CIAO3, RABEP2, RAB40C, FASTK, ARFGAP1, FHIP2B, SLC39A13, SPSB3, TRMU, AKAP17A, STK11IP, ZNF513, DGKQ, PHKG2,
PTOV1, COQ8B, FAAP100, XAB2, WASH7P, KMT2B, AC093838.4, STK11, DDX51, ZNF205, KLHL17, IL17RC, TEPSIN, APBA3, RFNG, MIGA2, C1orf159, ZSWIM8, MAU2, CNKSR1, MBD3, TMEM175, HDAC10, YJU2B, REXO1,
MAPK8IP3, SPPL2B, LZTR1, USP20, CSNK1G2, NELFA, KMT5C, TRABD, TBC1D17, RAB11FIP3, SLC66A1, ELMO3, ZNF692, WASH3P, DENND6B, ZNF276, TRMT2A, RALGDS, APBB3, DCAF15, PFKL, ATAD3B, EME2, TP53I13, FO538757.1,
PHRF1, CDK10, CLASRP, TSC2, ATG4B, SGSM2, RP11-680G24.4, LZTS2, HEXD, AP5Z1, CC2D1A, HIP1R, EGLN2, MAP3K6, CHKB, PIGQ, TECPR1, FBXW5, SIRT7, CENPT, SIN3B, ANAPC2, SLX1A, MZF1, TAF1C,
MED15, STK25, FAM193B, WDR13, WDR81, PLEKHH3, WASHC1, ZNF335, LLGL2, LIME1, TAFAZZIN, ATXN7L2, ARHGEF10L, FCSK, MAP2K7, GSDMD, SGSM3, PNKP, NUBP2, TRADD, CFAP410, NCKAP5L, TYK2, LRSAM1, LCAT,
ZACN, PRR5, OGFR, DHX34, NEURL4, RFX1, POLRMT, SLC75A1, ZMIZ2, RGS12, CYP2D7, ZNF444, AGAP6, CDK5RAP3, SCNN1D, RP11-274B21.3, ULK3, MTMR9LP, AKAP8L, VPS9D1, CORO7, CLUHP3, ANKRD13D, EML3, PNPLA2,
DENND4B, ZFTRAF1, KCTD13, ARHGEF1, SIGIRR, CCDC9, SNAPC4, SPRN, ZBTB7B, CCDC57, UCKL1, SYTL1, FCHSD1, LMF2, PLK3, CPT1B, D2HGDH, MOB2, FBF1, ADAMTS13, TRAPPC14, MROH1, VPS28, TUBGCP2, CLCN7,
CCDC24, NFKB2, POLM, TNFRSF14, WDR24, INPP5E, PLXNA3, ANKRD11, ZDHHC8, ATP13A1, NEIL1, CYBC1, WDR90, CROCCP3, SLC38A10, SFSWAP, FHOD1, MAMDC4, DMPK, ABCC10, CCNL2, LRRC14, PKD1P6, SH3GLB2, MNT,
ATG16L2, DOCK6, MUTYH, TCIRG1, BRAT1, BRICD5, ARRDC1, ZNF316, PPP6R2, RNF126, PLA2G6, CEP164, IDUA, ENGASE, TRIM11, MMP25, AGAP5, TMUB1, SBNO2, DMAP1, TNFRSF25, ASB6, FBXL8, CROCCP2, GNA11,
PGGHG, SULT1A3, PRKRIP1, TMEM86B, CAPN15, KIFC2, MAP3K11, CDC37, RECQL5, SBF1, TBC1D10B, SLC8B1, TRMT1, RP11-514P8.6, PLA2G4B, FLYWCH1, KAT8, NPEPL1, PKD1, RTEL1-TNFRSF6B, DVL1, ADAT3, TSNARE1, TNK2, ADCK5,
FAM3A, SCRN2, BCL3, RASSF7, TSEN54, CLK3, RHBDF2, SHARPIN, CCDC88B, POLL, MIER2, MYL5, LMBR1L, ZNF213, SLC25A29, SHFL, BCAR1, RABGGTA, PHYKPL, ANO9, BICRA, PCED1A, PILRB, HSF4, PWWP2B

Transcription factor: ZBTB17 (zinc finger and BTB domain containing 17)
